Organism: Homo sapiens
Source: TISSUES (Jensen lab), knowledge channel; confidence from 1 to 5
Aspect: BrendaTissueOBO

Genes annotated directly: confidence 4, UniProtKB-RC (7):
- MRTFB (myocardin related transcription factor B)
- PHOSPHO1 (phosphoethanolamine/phosphocholine phosphatase 1)
- DDX25 (DEAD-box helicase 25)
- SIRPD (signal regulatory protein delta)
- PRDX5 (peroxiredoxin 5)
- SNRPD1 (small nuclear ribonucleoprotein D1 polypeptide)
- MAPK15 (mitogen-activated protein kinase 15)

Term: medulla oblongata
The part of the vertebrate brain that is continuous posteriorly with the spinal cord and that contains the centers controlling involuntary vital functions.
Identifier: BTO:0000041
Parent terms: part of myelencephalon
